Organism: Schizosaccharomyces pombe
Source: Gene Ontology annotations
Aspect: biological process
Evidence codes: ISO sequence orthology

Genes annotated directly (1):
- pabp (major poly(A) binding protein Pabp/Pab1): involved in, ISO

Further genes annotated to more specific terms (3):
ksg1, cid1, sck1

GO term: regulation of nuclear-transcribed mRNA poly(A) tail shortening
Any process that modulates the frequency, rate or extent of poly(A) tail shortening of a nuclear-transcribed mRNA. Poly(A) tail shortening is the decrease in length of the poly(A) tail of an mRNA from full length to an oligo(A) length.
Identifier: GO:0060211
Parent terms: is a regulation of mRNA catabolic process
Regulates: regulates nuclear-transcribed mRNA poly(A) tail shortening
Child terms with annotated genes: negative regulation of nuclear-transcribed mRNA poly(A) tail shortening (3)
